Organism: Homo sapiens
Source: HGNC gene groups

Members (5):
- BPGM (bisphosphoglycerate mutase)
- PGAM1 (phosphoglycerate mutase 1)
- PGAM2 (phosphoglycerate mutase 2)
- PGAM4 (phosphoglycerate mutase family member 4)
- PGAM5 (PGAM family member 5, mitochondrial serine/threonine protein phosphatase)

Gene group: Phosphoglycerate mutases (PGAM)
Phosphoglycerate mutase (PGM) is an enzyme that catalyzes step 8 of glycolysis. It catalyzes the internal transfer of a phosphate group from C-3 to C-2 which results in the conversion of 3-phosphoglycerate (3PG) to 2-phosphoglycerate (2PG) through a 2,3-bisphosphoglycerate intermediate. These enzymes are categorized into the two distinct classes of either cofactor -dependent (dPGM) or cofactor-independent (iPGM). The dPGM enzyme (EC 5.4.2.11) is composed of approximately 250 amino acids and is found in all vertebrates as well as in some invertebrates, fungi, and bacteria.
Identifier: HGNC group 1078
